ZNF229 (zinc finger protein 229)
Homo sapiens, ChEA3 tissue library, liver

Content: genes co-expressed with the factor in samples of this tissue

Co-expressed genes (300):
G3BP2, RAB3GAP1, COPG2, HYCC1, ZNF354C, GALNT7, MICAL2, ZNF677, ADAM9, IGF2BP3, ANKIB1, BEND6, ZNF625, CCDC136, SCRN1, FZD7, AP2B1, ARCN1, LAMC1, SNPH, MTMR2, ARMCX2, ELOVL4, SEPTIN2, ZNF286A,
ZFP28, RASA1, GNA12, FSTL1, LAYN, USP22, ADAM17, SAMTOR, TMEM200A, PLXNA1, ZNF827, POPDC1, NIPAL3, PPP2R3A, SEPTIN11, DYNC1I2, DLG5, PALM2AKAP2, KLHL9, WDFY1, CLIC4, LRP12, RAB23, PLEKHA8, EPHA4,
NCKAP1, NACAD, BICD2, MEAK7, YKT6, ITGA2, MEX3C, EPHB2, TRIP12, CKAP4, SGTB, HDLBP, MEIS3P1, ZNF560, MFGE8, EIF4G2, SEMA3C, BBS7, GPX8, TRIM32, LTBP1, PCYT1A, FNBP1L, EXOC6B, EDIL3,
NRAS, PFN2, FN1, CHPF2, FAM168B, DESI2, PLEKHB2, AP3B1, MAP1A, ZSCAN12, TWSG1, C8orf48, AFAP1, CSDE1, NFYA, SHC3, PNMA8A, RAB11FIP5, SLC7A11, MAP4K5, LLGL1, KDM5B, DNAI3, KLHL18, COL5A2,
KIF3C, FKTN, ZNF518B, RGP1, MB21D2, VPS35, ACTR8, PTK2, MSANTD4, RNF6, WDR1, PAPSS1, AC084219.2, EXOC4, PANX1, MORF4L1, MLLT11, TRPC1, EXOC1, SACS, RP11-529A4.4, SLC9A1, ZNF304, TMEM237, CALU,
UBXN7, ZNF134, ARMCX1, UBASH3B, ASAP1, ARMC9, FLNC, GSK3B, LAMB1, SMG6, TENM4, DBN1, ZBTB34, FMN2, PRDM4, TP53BP1, GALNT5, SPTLC1, LHFPL2, MEGF8, TMSB15B, ARL10, KIDINS220, MMP14, RP11-382A20.3,
RC3H2, SLC35E1, WLS, JCAD, CTNNA1, BCAT1, SH3GLB1, NID2, DPY19L3, KCTD10, PYGO1, CLIP3, ADAM10, MAP1B, ZNF71, SPART, KITLG, CDV3, EIF4G3, TMEM87B, CAB39, PTPN13, COL12A1, FZD6, DNAJC13,
NRK, SERPINH1, SPARC, RHOBTB3, EPG5, BBS12, EXT2, P3H3, PNMA1, TRAM2, FOCAD, AHNAK, POLR3D, RABGAP1, GPD2, PALLD, ANO10, FRMD6, ZNF416, LPAR1, MTCL3, LRRC41, LIMK1, TPBG, MTPN,
ACLY, ITPRID2, PCDHGA11, COPB2, ZNF14, PAPPA, GLG1, PIANP, PRKCI, VANGL1, TLN1, CORO1C, GPR63, SCN5A, STK24, RGS17, NALF1, MAP9, GPR107, TPM4, SLC9D1, DYNC2H1, CAPN2, CGB7, CREB3L2,
PGM2L1, MEIS3, PYGB, CDYL, EFEMP2, VPS8, GNB1, COL8A1, SLC39A10, COPB1, PXDN, LUZP1, NEK7, GPR176, TCAF1P1, USP46, MACIR, KLHL7, ATXN1L, DNAJC18, LCA5, EXOC7, CSRNP2, APAF1, ASAP2,
KIAA0513, SEMA3A, ZNF737, SPRED3, SLC66A1LP, PPM1AP1, MPZL1, XPR1, NAV1, BBX, CLUHP10, POLR2B, IGF2BP2, ITGAV, FKBP10, MYOF, NIBAN2, RAI14, SLFN12, MAP4K4, VPS39, SOCS5, CPA4, TUSC3, YEATS2,
KPNA4, CCNJ, SEPTIN8, PCDHGB7, WASF3, FAR1, ADAMTS6, PHETA2, CLTC, TIMP2, CFAP184, ZFP30, MAML2, F2R, SLC71A2, DKK3, MARVELD1, ZSCAN20, ZNF607, ZNF702P, ARMCX3, SLC25A24, UCHL1, APLP2, ZNF45
